Disease: hemochromatosis type 4
Species: Mus musculus
Database: Alliance of Genome Resources disease annotations
Description: A hemochromatosis that has material basis in heterozygous mutation in the SLC40A1 gene on chromosome 2q32.
Identifier: DOID:0111028
Synonyms: autosomal dominant hereditary hemochromatosis; ferroportin disease; hemochromatosis, autosomal dominant; hemochromatosis due to defect in ferroportin; HFE4
Parent terms: is a hemochromatosis
Evidence codes: IEA electronic annotation; TAS traceable author statement

Associated genes (1):
- Slc40a1 (solute carrier family 40 (iron-regulated transporter), member 1): implicated, TAS (Slc40a1<ffe>) PMID:17289807; TAS (Slc40a1<tm1.1Mmfe>) PMID:25100063 | implicated via orthology, IEA based on SLC40A1 (Hsa)

Shown not to apply (1):
- Slc40a1 : not implicated, TAS (Slc40a1<tm1Nca>) PMID:16054062
